Organism: Rattus norvegicus
Source: Rat Genome Database disease ontology annotations
Evidence codes: ISO sequence orthology

Genes annotated directly (1):
- Tmem106b (transmembrane protein 106B): ISO from OMIM; ISO from ClinVar PMID:10338095

Disease: hypomyelinating leukodystrophy 16
A hypomyelinating leukodystrophy characterized by onset of hypotonia, nystagmus, and mildly delayed motor development in infancy that has material basis in heterozygous mutation in the TMEM106B gene on chromosome 7p21.
Identifier: DOID:0070405
Synonyms: HLD16; TMEM106B-RELATED CONDITION
Parent terms: is a autosomal dominant disease; is a hypomyelinating leukodystrophy
